Organism: Homo sapiens
Source: Gene Ontology annotations
Aspect: biological process
Evidence codes: IBA biological aspect of ancestor; IDA direct assay; IEA electronic annotation; IGI genetic interaction; IMP mutant phenotype; IPI physical interaction; ISS sequence or structural similarity; NAS non-traceable author statement; TAS traceable author statement

Genes annotated directly (60):
- PLXNB2 (plexin B2): involved in, IMP PMID:29100074
- ZCCHC4 (zinc finger CCHC-type containing 4): involved in, IDA PMID:30531910; IDA PMID:31799605
- MIR15B (microRNA 15b): involved in, IGI with RNAcentral:URS00004BCD9C_9606 (has input PIK3R1; occurs in striated muscle cell) PMID:25403480
- PRR16 (proline rich 16): involved in, IDA PMID:24656129; IBA
- FMR1 (fragile X messenger ribonucleoprotein 1): involved in, IDA PMID:19097999; IDA PMID:19166269; IBA; IEA
- RPL5 (ribosomal protein L5): involved in, IDA PMID:16213212; IBA
- HNRNPD (heterogeneous nuclear ribonucleoprotein D): involved in, IMP PMID:24423872
- THBS1 (thrombospondin 1): involved in, IDA PMID:15700281
- PCIF1 (phosphorylated CTD interacting factor 1): involved in, IMP PMID:30467178
- AGO2 (argonaute RISC catalytic component 2): involved in, IDA PMID:17382880
- YTHDF1 (YTH N6-methyladenosine RNA binding protein F1): involved in, IMP PMID:28106072; IMP PMID:28106076; IEA
- EIF4G3: involved in, ISS (part of spermatid development) PMID:35951695
- UPF3A (UPF3A regulator of nonsense mediated mRNA decay): involved in, IDA PMID:16601204; IBA; IEA
- OTUD6B (OTU deubiquitinase 6B): involved in, IMP PMID:27864334
- NSUN5 (NOP2/Sun RNA methyltransferase 5): involved in, IMP PMID:31428936; IMP PMID:31722427
- CD28 (CD28 molecule): involved in, NAS PMID:12028592
- GUF1 (GTP binding elongation factor GUF1): involved in, IBA; IEA
- DDX3X (DEAD-box helicase 3 X-linked): involved in, IDA PMID:18596238; IDA PMID:22872150; IMP PMID:28842590
- CSDE1 (cold shock domain containing E1): involved in, IMP PMID:36354136
- YTHDF3 (YTH N6-methyladenosine RNA binding protein F3): involved in, IMP PMID:28106072
- UPF3B (UPF3B regulator of nonsense mediated mRNA decay): involved in, IDA PMID:16601204; IBA; IEA
- FXR1 (FMR1 autosomal homolog 1): involved in, IDA PMID:17382880; IDA PMID:34731628; IDA PMID:36306353; IBA; 1 more
- MTOR (mechanistic target of rapamycin kinase): involved in, IDA PMID:18762023
- CIRBP (cold inducible RNA binding protein): involved in, IDA PMID:11574538
- SAMD4A (sterile alpha motif domain containing 4A): acts upstream of or within, IDA PMID:16221671
- IL6 (interleukin 6): involved in, IDA PMID:16732314
- METTL5 (methyltransferase 5, N6-adenosine): involved in, IMP PMID:33357433; IEA
- EIF6: involved in, ISS; IEA
- NAT10 (N-acetyltransferase 10): involved in, IDA PMID:30449621
- METTL14 (methyltransferase 14, N6-adenosine-methyltransferase non-catalytic subunit): acts upstream of, IMP (has input MYB; part of negative regulation of hematopoietic progenitor cell differentiation; has input MYC; part of negative regulation of hematopoietic progenitor cell differentiation) PMID:29290617
- EEF2: involved in, IMP (occurs in reticulocyte) PMID:23184662; IEA
- ELAVL1 (ELAV like RNA binding protein 1): acts upstream of or within, IDA PMID:21613615
- PABPC1L (poly(A) binding protein cytoplasmic 1 like): involved in, IMP PMID:37052235
- RPS4X (ribosomal protein S4 X-linked): involved in, IMP PMID:1795030
- EIF3C: involved in, IPI with EIF3D, EIF3E, EIF4G1 (has input EIF4G1) PMID:24092755
- PRKDC (protein kinase, DNA-activated, catalytic subunit): involved in, ISS; IEA
- ERBB2 (erb-b2 receptor tyrosine kinase 2): involved in, IMP PMID:21555369
- OGT (O-linked N-acetylglucosamine (GlcNAc) transferase): involved in, IDA PMID:34074792
- LARP4B (La ribonucleoprotein 4B): involved in, IMP PMID:20573744; IBA; IEA
- PRMT1 (protein arginine methyltransferase 1): involved in, IDA PMID:30765518
- TENT5B (terminal nucleotidyltransferase 5B): involved in, IMP PMID:32009146
- RBM3 (RNA binding motif protein 3): involved in, ISS
- EIF4A1: involved in, IMP PMID:20156963
- EIF4A3: involved in, IMP PMID:18423201
- PASK (PAS domain containing serine/threonine kinase): involved in, TAS PMID:17595531
- PLD1 (phospholipase D1): involved in, IMP PMID:25361009
- PYM1 (PYM1 exon junction complex associated factor): involved in, IDA PMID:18026120
- CPEB3 (cytoplasmic polyadenylation element binding protein 3): involved in, ISS
- EIF3E: involved in, IPI with EIF3D, EIF4G1, EIF3C (has input EIF4G1) PMID:24092755
- POLDIP3 (DNA polymerase delta interacting protein 3): involved in, IMP PMID:18423201
- METTL3 (methyltransferase 3, N6-adenosine-methyltransferase complex catalytic subunit): involved in, IMP PMID:30559377
- NIBAN1 (niban apoptosis regulator 1): involved in, ISS; IEA
- RPL26 (ribosomal protein L26): involved in, IMP PMID:16213212
- RPS27L (ribosomal protein S27 like): involved in, IDA (has input CDKN1A; happens during DNA damage response, signal transduction by p53 class mediator; causally upstream of positive regulation of DNA repair; causally upstream of mitotic G1 DNA damage checkpoint signaling) PMID:18056458
- BCL3 (BCL3 transcription coactivator): involved in, IMP PMID:16384933
- LARP4 (La ribonucleoprotein 4): involved in, IMP PMID:21098120; IBA; IEA
- RPS6KB1 (ribosomal protein S6 kinase B1): involved in, IMP PMID:18423201
- ABCF1 (ATP binding cassette subfamily F member 1): involved in, IDA PMID:19570978
- BACE1-AS (BACE1 antisense RNA): involved in, IGI with RNAcentral:URS00001935FA_9606 (has input BACE1) PMID:20507594
- MIR16-1 (microRNA 16-1): involved in, IGI with RNAcentral:URS00004AD914_9606 (has input PIK3R1; occurs in striated muscle cell) PMID:25403480

Genes annotated directly: involved in, IEA (11):
DHX29 KRT17 ITGA2 MIF4GD DHX57 EIF2B5 UCN TIFAB CTIF PINK1 DHX36

Genes annotated directly: involved in, IBA (4):
- FXR2 (FMR1 autosomal homolog 2)
- LARP1 (La ribonucleoprotein 1, translational regulator)
- LARP1B (La ribonucleoprotein 1B)
- SSB (small RNA binding exonuclease protection factor La)

Further genes annotated to more specific terms (64):
- AKT2 (AKT serine/threonine kinase 2)
- BOLL (boule RNA binding protein)
- C1QBP (complement C1q binding protein)
- CCL5 (C-C motif chemokine ligand 5)
- CNBP (CCHC-type zinc finger nucleic acid binding protein)
- COA3 (cytochrome c oxidase assembly factor 3)
- DAZ1 (deleted in azoospermia 1)
- DAZ2 (deleted in azoospermia 2)
- DAZ3 (deleted in azoospermia 3)
- DAZ4 (deleted in azoospermia 4)
- DAZL (deleted in azoospermia like)
- DHX9 (DExH-box helicase 9)
- DNAJC3 (DnaJ heat shock protein family (Hsp40) member C3)
- EEF1AKMT1 (EEF1A lysine methyltransferase 1)
- EEF1AKMT2 (EEF1A lysine methyltransferase 2)
- EEF2KMT (eukaryotic elongation factor 2 lysine methyltransferase)
- EIF2AK4
- EIF2B1
- EIF2B2
- EIF2B3
- EIF2B4
- EIF4G1
- EIF5A
- FASTKD3 (FASTK mitochondrial RNA regulator 3)
- HABP4 (hyaluronan binding protein 4)
- HNRNPU (heterogeneous nuclear ribonucleoprotein U)
- IGF2BP1 (insulin like growth factor 2 mRNA binding protein 1)
- JMJD4 (jumonji domain containing 4)
- KHDRBS1 (KH RNA binding domain containing, signal transduction associated 1)
- LIN28A (lin-28 RNA binding posttranscriptional regulator A)
- METTL8 (methyltransferase 8, tRNA N3-cytidine)
- MIEF1 (mitochondrial elongation factor 1)
- MPV17L2 (MPV17 mitochondrial inner membrane protein like 2)
- NCK1 (NCK adaptor protein 1)
- NCK2 (NCK adaptor protein 2)
- NFAT5 (nuclear factor of activated T cells 5)
- NPM1 (nucleophosmin 1)
- PABPC1 (poly(A) binding protein cytoplasmic 1)
- PAIP1 (poly(A) binding protein interacting protein 1)
- PIWIL2 (piwi like RNA-mediated gene silencing 2)
- PKM (pyruvate kinase M1/2)
- PKP1 (plakophilin 1)
- PPP1R15A (protein phosphatase 1 regulatory subunit 15A)
- PRKCH (protein kinase C eta)
- PRRC2A (proline rich coiled-coil 2A)
- PRRC2B (proline rich coiled-coil 2B)
- RMND1 (required for meiotic nuclear division 1 homolog)
- RPS6KB2 (ribosomal protein S6 kinase B2)
- RPUSD3 (RNA pseudouridine synthase D3)
- RPUSD4 (RNA pseudouridine synthase D4)
- SH3BGRL (SH3 domain binding glutamate rich protein like)
- SLC35A4 (solute carrier family 35 member A4)
- SLC6A6 (solute carrier family 6 member 6)
- SMYD5 (SMYD family member 5)
- SYNCRIP (synaptotagmin binding cytoplasmic RNA interacting protein)
- TACO1 (translational activator of cytochrome c oxidase I)
- TRUB2 (TruB pseudouridine synthase family member 2)
- UHMK1 (U2AF homology motif kinase 1)
- UQCC2 (ubiquinol-cytochrome c reductase complex assembly factor 2)
- USP16 (ubiquitin specific peptidase 16)
- YBX1 (Y-box binding protein 1)
- YBX3 (Y-box binding protein 3)
- YTHDF2 (YTH N6-methyladenosine RNA binding protein F2)
- ZCCHC13 (zinc finger CCHC-type containing 13)

GO term: positive regulation of translation
Any process that activates or increases the frequency, rate or extent of the chemical reactions and pathways resulting in the formation of proteins by the translation of mRNA or circRNA.
Identifier: GO:0045727
Synonyms: positive regulation of protein anabolism; positive regulation of protein biosynthesis; positive regulation of protein biosynthetic process; positive regulation of protein formation; positive regulation of protein synthesis; up regulation of protein biosynthetic process
Parent terms: is a regulation of translation; is a positive regulation of gene expression; is a positive regulation of protein metabolic process
Regulates: positively regulates translation
Child terms with annotated genes: positive regulation of translation in response to stress (8); positive regulation of translational elongation (6); positive regulation of translational termination (1); positive regulation of translational initiation (33); positive regulation of mitochondrial translation (15); positive regulation of cytoplasmic translation (19)
